Organism: Bos taurus
Source: Gene Ontology annotations
Aspect: molecular function
Evidence codes: IBA biological aspect of ancestor; IEA electronic annotation; ISS sequence or structural similarity

Genes annotated directly (5):
- GALR1: enables, IEA; IBA
- MCHR2: enables, IBA
- GALR2: enables, IEA
- GALR3: enables, IEA; IBA
- GAL: enables, ISS

GO term: galanin receptor activity
Combining with galanin to initiate a change in cell activity.
Identifier: GO:0004966
Parent terms: is a neuropeptide receptor activity
